# foraging behavior variant

Organism: Caenorhabditis elegans
Source: WormBase phenotype annotations
Further genes annotated only to more specific terms: 350

Variations in the behavior by which an organism locates food compared to control animals. In C. elegans roaming or dwelling activity on food are two examples of parameters used to assess this behavior. Roaming is defined as moving in a high-speed forward direction with brief backward movement, often traversing wide regions. Dwelling is defined as low-speed/high turning movement restricted to a confined region.

Genes whose perturbation gives this phenotype (155):
- R07E5.7 (vacuolar ATPase assembly integral membrane protein VMA21): (RNAi) WBPaper00047025
- elo-3: (RNAi) WBPaper00047025
- vha-3: (RNAi) WBPaper00047025
- cpx-1: (allele) WBPaper00066648
- sdhb-1: (RNAi) WBPaper00047025
- nuo-1: (RNAi) WBPaper00047025
- let-60: (RNAi) WBPaper00047025
- rpl-10L: (RNAi) WBPaper00047025
- pcyt-1: (RNAi) WBPaper00047025
- tkt-1: (RNAi) WBPaper00047025
- did-2: (RNAi) WBPaper00047025
- rpl-8 (Large ribosomal subunit protein uL2): (RNAi) WBPaper00047025
- skr-10 (Skp1-related protein): (RNAi) WBPaper00047025
- ndua-13: (RNAi) WBPaper00047025
- rplp-0: (RNAi) WBPaper00047025
- pha-4: (RNAi) WBPaper00047025
- che-3: (allele) WBPaper00000503
- C16A3.5 (NADH dehydrogenase): (RNAi) WBPaper00047025
- prx-19: (RNAi) WBPaper00047025
- rps-8: (RNAi) WBPaper00047025
- ndab-1: (RNAi) WBPaper00047025
- Y57G11C.1147: (RNAi) WBPaper00047025
- nkb-1: (RNAi) WBPaper00047025
- gly-10: (allele) WBPaper00066648
- F36A2.7: (RNAi) WBPaper00047025
- spl-1: (RNAi) WBPaper00047025
- B0250.7: (RNAi) WBPaper00047025
- adk-1: (RNAi) WBPaper00047025
- rfp-1: (RNAi) WBPaper00047025
- eef-1A.1: (RNAi) WBPaper00047025
- prx-3: (RNAi) WBPaper00047025
- Y57G11C.t1: (RNAi) WBPaper00047025
- unc-108: (RNAi) WBPaper00047025
- eat-4: (allele) WBPaper00006375
- wah-1: (RNAi) WBPaper00047025
- lars-1 (Leucine--tRNA ligase): (RNAi) WBPaper00047025
- let-70: (RNAi) WBPaper00047025
- nhr-49 (NR LBD domain-containing protein;Nuclear hormone receptor family member nhr-49): (allele) WBPaper00066299
- cytb-5.1: (RNAi) WBPaper00047025
- pmt-1: (RNAi) WBPaper00047025
- tomm-20 (Mitochondrial import receptor subunit TOM20 homolog): (RNAi) WBPaper00047025
- vha-2: (RNAi) WBPaper00047025
- cox-5B: (RNAi) WBPaper00047025
- mdh-2: (RNAi) WBPaper00047025
- vha-17: (RNAi) WBPaper00047025
- F55F8.2: (RNAi) WBPaper00047025
- daf-10: (allele) WBPaper00000503
- F55F10.1: (RNAi) WBPaper00047025
- apm-1: (RNAi) WBPaper00047025
- dlst-1: (RNAi) WBPaper00047025
- eat-6 (Sodium/potassium-transporting ATPase subunit alpha): (RNAi) WBPaper00047025
- unc-40: (allele) WBPaper00066648
- vha-6: (RNAi) WBPaper00047025
- prx-13: (RNAi) WBPaper00047025
- dhcr-7: (RNAi) WBPaper00047025
- algn-2: (RNAi) WBPaper00047025
- nuo-3: (RNAi) WBPaper00047025
- rps-27: (RNAi) WBPaper00047025
- mdt-15: (RNAi) WBPaper00047025
- cox-5A: (RNAi) WBPaper00047025
- nuo-2: (RNAi) WBPaper00047025
- K12H4.5: (RNAi) WBPaper00047025
- vps-34 (Phosphatidylinositol 3-kinase catalytic subunit type 3): (RNAi) WBPaper00047025
- cyp-42A1: (RNAi) WBPaper00047025
- daf-15 (Raptor N-terminal CASPase-like domain-containing protein): (RNAi) WBPaper00047025
- prx-14: (RNAi) WBPaper00047025
- rpl-9: (RNAi) WBPaper00047025
- ubl-5: (RNAi) WBPaper00047025
- rpl-11.2: (RNAi) WBPaper00047025
- rps-15: (RNAi) WBPaper00047025
- mrps-17: (RNAi) WBPaper00047025
- unc-25: (allele) WB:WBVar00143000
- syx-2: (RNAi) WBPaper00047025
- cox-6C: (RNAi) WBPaper00047025
- B0250.19 (ncRNA): (RNAi) WBPaper00047025
- ostd-1: (RNAi) WBPaper00047025
- hsp-60: (RNAi) WBPaper00047025
- lpd-7 (Pescadillo homolog): (RNAi) WBPaper00047025
- eps-8: (RNAi) WBPaper00047025
- pabp-2: (RNAi) WBPaper00047025
- psf-1: (RNAi) WBPaper00047025
- rpl-3: (RNAi) WBPaper00047025
- nuo-6 (NADH dehydrogenase): (RNAi) WBPaper00047025
- act-5: (RNAi) WBPaper00047025
- scc-2: (allele) WBPaper00006375
- ifa-1: (RNAi) WBPaper00047025
- let-754: (RNAi) WBPaper00047025
- rpl-13: (RNAi) WBPaper00047025
- sco-1: (RNAi) WBPaper00047025
- ifa-3: (RNAi) WBPaper00047025
- F01G4.6: (RNAi) WBPaper00047025
- asb-2: (RNAi) WBPaper00047025
- skr-8: (RNAi) WBPaper00047025
- hmgs-1: (RNAi) WBPaper00047025
- skr-9: (RNAi) WBPaper00047025
- pars-1: (RNAi) WBPaper00047025
- fath-1: (RNAi) WBPaper00047025
- glr-2: (allele) WBPaper00006375
- glr-1: (allele) WBPaper00006375
- prx-5: (RNAi) WBPaper00047025
- let-767: (RNAi) WBPaper00047025
- mlst-8: (RNAi) WBPaper00047025
- acn-1: (RNAi) WBPaper00047025
- cyc-1: (RNAi) WBPaper00047025
- nfu-1: (RNAi) WBPaper00047025
- sbp-1: (RNAi) WBPaper00047025
- skpo-3: (RNAi) WBPaper00047025
- srg-69: (RNAi) WBPaper00047025
- aps-1 (AP complex subunit sigma): (RNAi) WBPaper00047025
- elo-5: (RNAi) WBPaper00047025
- ech-6: (RNAi) WBPaper00047025
- elt-2: (RNAi) WBPaper00047025
- F26E4.14: (RNAi) WBPaper00047025
- mrpl-37: (RNAi) WBPaper00047025
- hpk-1: (allele) WBPaper00066648
- nhx-2: (RNAi) WBPaper00047025
- ndua-5: (RNAi) WBPaper00047025
- cchl-1 (putative holocytochrome-c-type synthase): (RNAi) WBPaper00047025
- npr-1 (Neuropeptide receptor npr-1): (allele) WBPaper00003187
- nuo-4: (RNAi) WBPaper00047025
- unc-32: (RNAi) WBPaper00047025
- cox-7C: (RNAi) WBPaper00047025
- lpin-1: (RNAi) WBPaper00047025
- srtx-1: (allele) WBPaper00032070
- pept-1: (RNAi) WBPaper00047025
- ubc-9: (RNAi) WBPaper00047025
- stl-1: (RNAi) WBPaper00047025
- crn-5 (Exosome complex component RRP46 homolog): (RNAi) WBPaper00047025
- lpd-9: (RNAi) WBPaper00047025
- mtch-1: (RNAi) WBPaper00047025
- gpx-1: (RNAi) WBPaper00047025
- sdha-2: (RNAi) WBPaper00047025
- egl-4 (cGMP-dependent protein kinase;cGMP-dependent protein kinase egl-4): (allele) WBPaper00004310; (allele) WBPaper00038421
- nuo-5: (RNAi) WBPaper00047025
- let-363: (RNAi) WBPaper00047025
- prx-12: (RNAi) WBPaper00047025
- dld-1: (RNAi) WBPaper00047025
- lin-32: (allele) WB:WBVar00144400
- dve-1: (RNAi) WBPaper00047025
- nduf-11: (RNAi) WBPaper00047025
- F09E5.11: (RNAi) WBPaper00047025
- ppfr-4: (RNAi) WBPaper00047025
- rps-11 (Small ribosomal subunit protein uS17): (RNAi) WBPaper00047025
- ant-1.1: (RNAi) WBPaper00047025
- sdha-1: (RNAi) WBPaper00047025
- cox-4: (RNAi) WBPaper00047025
- aco-2: (RNAi) WBPaper00047025
- T02H6.11: (RNAi) WBPaper00047025
- tbx-2: (RNAi) WBPaper00047025
- glb-5: (allele) WBPaper00057222
- vps-16: (RNAi) WBPaper00047025
- cat-2: (allele) WBPaper00006375
- ucr-1: (RNAi) WBPaper00047025
- erm-1: (RNAi) WBPaper00047025
- eef-2: (RNAi) WBPaper00047025

Identifier: WBPhenotype:0000662
Parent terms: is a organism behavior variant
Child terms with annotated genes: foraging hyperactive (149); foraging reduced (88); bordering (9); lawn leaving behavior variant (29); nose movement variant (307); roaming variant (216); dwelling variant (11)
